Organism: Homo sapiens
Source: miEAA, GO Annotations indirect mature

microRNAs (243):
hsa-miR-1237-5p, hsa-miR-3151-3p, hsa-miR-548ag, hsa-miR-122-5p, hsa-miR-4441, hsa-miR-484, hsa-miR-199a-3p, hsa-miR-6841-3p, hsa-miR-579-3p, hsa-miR-1250-3p, hsa-miR-27b-3p, hsa-miR-4488, hsa-miR-3622b-5p, hsa-miR-185-5p, hsa-let-7c-3p, hsa-miR-4639-5p, hsa-miR-648, hsa-miR-1245b-5p, hsa-miR-1324, hsa-miR-142-3p, hsa-miR-6893-5p, hsa-miR-4649-5p, hsa-miR-4514, hsa-miR-6888-5p, hsa-miR-4270,
hsa-miR-1193, hsa-miR-6722-3p, hsa-miR-1-3p, hsa-miR-583, hsa-miR-7112-3p, hsa-miR-520g-5p, hsa-miR-513b-5p, hsa-miR-497-5p, hsa-miR-142-5p, hsa-miR-6124, hsa-miR-4696, hsa-miR-4662a-3p, hsa-miR-502-5p, hsa-miR-19a-3p, hsa-miR-541-3p, hsa-miR-4693-3p, hsa-miR-122b-3p, hsa-miR-888-3p, hsa-miR-3185, hsa-miR-4306, hsa-miR-6760-3p, hsa-miR-1468-3p, hsa-miR-3978, hsa-miR-4650-5p, hsa-miR-519a-5p,
hsa-miR-519c-5p, hsa-miR-362-3p, hsa-miR-507, hsa-miR-4763-3p, hsa-miR-4260, hsa-miR-3142, hsa-miR-548aj-5p, hsa-miR-495-5p, hsa-miR-199b-3p, hsa-miR-4773, hsa-miR-3160-3p, hsa-miR-6808-5p, hsa-miR-424-5p, hsa-miR-7-5p, hsa-let-7f-5p, hsa-miR-4688, hsa-miR-3622a-3p, hsa-miR-518d-5p, hsa-miR-138-2-3p, hsa-miR-539-5p, hsa-miR-1276, hsa-miR-6887-5p, hsa-miR-3680-3p, hsa-miR-6862-5p, hsa-miR-195-5p,
hsa-miR-6768-5p, hsa-miR-4446-5p, hsa-miR-5192, hsa-miR-513c-5p, hsa-miR-423-5p, hsa-miR-4736, hsa-miR-21-3p, hsa-miR-522-5p, hsa-miR-3617-5p, hsa-miR-382-3p, hsa-miR-3622b-3p, hsa-miR-511-3p, hsa-miR-548ba, hsa-miR-486-3p, hsa-miR-708-5p, hsa-miR-548f-3p, hsa-miR-6738-5p, hsa-miR-196b-5p, hsa-miR-6846-5p, hsa-miR-4711-5p, hsa-miR-586, hsa-miR-4692, hsa-miR-340-5p, hsa-miR-5194, hsa-miR-548g-5p,
hsa-miR-5590-3p, hsa-miR-4453, hsa-miR-548e-3p, hsa-miR-548ar-3p, hsa-miR-6729-5p, hsa-miR-1914-3p, hsa-miR-28-5p, hsa-miR-129-5p, hsa-miR-4697-5p, hsa-miR-29a-3p, hsa-miR-3692-3p, hsa-miR-4538, hsa-miR-101-5p, hsa-miR-211-3p, hsa-miR-5700, hsa-miR-4802-3p, hsa-miR-518f-5p, hsa-miR-6754-5p, hsa-miR-1197, hsa-miR-450b-5p, hsa-miR-320a-3p, hsa-miR-4253, hsa-miR-4699-3p, hsa-miR-548az-3p, hsa-miR-548x-5p,
hsa-miR-664a-3p, hsa-miR-570-3p, hsa-miR-4709-3p, hsa-miR-3148, hsa-miR-4428, hsa-miR-6825-5p, hsa-miR-519b-5p, hsa-miR-4777-5p, hsa-miR-1827, hsa-miR-548aw, hsa-miR-3163, hsa-miR-1305, hsa-miR-6848-5p, hsa-miR-181a-2-3p, hsa-miR-196a-5p, hsa-miR-8485, hsa-miR-382-5p, hsa-miR-1208, hsa-miR-4304, hsa-miR-4311, hsa-miR-4760-3p, hsa-miR-3184-5p, hsa-miR-548f-5p, hsa-miR-510-5p, hsa-miR-3665,
hsa-miR-6799-5p, hsa-miR-4678, hsa-miR-4668-5p, hsa-miR-625-5p, hsa-miR-15a-5p, hsa-miR-1207-5p, hsa-miR-4457, hsa-miR-335-5p, hsa-miR-29b-3p, hsa-miR-6728-5p, hsa-miR-526a-5p, hsa-miR-548c-3p, hsa-miR-4307, hsa-miR-523-5p, hsa-miR-5682, hsa-miR-4742-3p, hsa-miR-5696, hsa-miR-6079, hsa-miR-3689d, hsa-miR-493-3p, hsa-miR-3925-5p, hsa-miR-5582-3p, hsa-miR-5697, hsa-miR-4659b-3p, hsa-miR-1266-5p,
hsa-miR-518e-5p, hsa-miR-5589-3p, hsa-miR-432-3p, hsa-miR-6873-5p, hsa-miR-30c-5p, hsa-miR-5187-5p, hsa-miR-6509-3p, hsa-miR-6734-5p, hsa-miR-7854-3p, hsa-miR-570-5p, hsa-miR-6871-3p, hsa-miR-589-3p, hsa-miR-9500, hsa-miR-6730-3p, hsa-miR-490-5p, hsa-miR-3129-5p, hsa-miR-6882-5p, hsa-miR-6867-5p, hsa-miR-1244, hsa-miR-548a-3p, hsa-miR-548ai, hsa-miR-4733-3p, hsa-miR-6721-5p, hsa-miR-564, hsa-miR-6851-5p,
hsa-miR-940, hsa-miR-4659a-3p, hsa-miR-329-3p, hsa-miR-4644, hsa-miR-4783-5p, hsa-miR-190a-3p, hsa-miR-6743-5p, hsa-miR-6088, hsa-miR-190a-5p, hsa-miR-6077, hsa-miR-29c-3p, hsa-miR-1253, hsa-miR-19b-3p, hsa-let-7a-5p, hsa-miR-4436b-5p, hsa-miR-1972, hsa-miR-143-3p, hsa-miR-125b-2-3p, hsa-miR-4518, hsa-miR-16-5p, hsa-miR-641, hsa-miR-3139, hsa-miR-595, hsa-miR-520c-5p, hsa-miR-6838-5p,
hsa-miR-514b-5p, hsa-miR-585-5p, hsa-miR-1915-5p, hsa-miR-4729, hsa-miR-654-5p, hsa-miR-7977, hsa-miR-664b-3p, hsa-miR-3616-3p, hsa-miR-3123, hsa-miR-6795-5p, hsa-miR-15b-5p, hsa-miR-3659, hsa-miR-4710, hsa-miR-190b-5p, hsa-miR-5197-3p, hsa-miR-1909-3p, hsa-miR-557, hsa-miR-4770

microRNA set: regulation of cardiac muscle cell action potential (GO:0098901)
